Disease: EEG with irregular generalized spike and wave complexes
Species: Homo sapiens
Database: DisGeNET, all sources
UMLS: C4025792
Class: Finding

Score 0.1 to 0.3 (7):
- ADRA2B (adrenoceptor alpha 2B)
- GABRG2 (gamma-aminobutyric acid type A receptor subunit gamma2)
- GRIN2A (glutamate ionotropic receptor NMDA type subunit 2A)
- CPLX1 (complexin 1)
- SRPX2 (sushi repeat containing protein X-linked 2)
- TBC1D24 (TBC1 domain family member 24)
- SAMD12 (sterile alpha motif domain containing 12)
